ERG (Homo sapiens): relations recorded in MSigDB transcription factor motif sets

ERG has its expression controlled by ALX1; AR; ATP12A; CBFA2T2; CBFA2T3; CEBPA; CRX; CUX1; DBP; E2F1; ELF2; ETS1; ETS2; FOXA1; FOXD1; FOXF2; FOXJ2; FOXO1; FOXO4; GATA1; GATA3; GATA6; HMGA1; HNF1A; HOXA4.
ERG has its expression controlled by IRF7; LEF1; MAZ; MEF2A; NF1; PAX4; PAX6; PBX1; POU1F1; POU3F2; POU6F1; RUNX1; RUNX2; SMAD3; SOX9; SP1; STAT1; STAT2; STAT4; STAT5B; STAT6; TCF3; TEAD1; TFDP1; TLX2.
ERG has its expression controlled by TRAF4; VSX1; ZBTB18; ZEB1; ZHX2; ZNF384.